# regulation of neuron projection regeneration

Organism: Rattus norvegicus
Source: Gene Ontology annotations
Aspect: biological process
Evidence codes: ISO sequence orthology

Any process that modulates the rate, frequency or extent of neuron projection regeneration, the regrowth of neuronal processes such as axons or dendrites following their loss or damage.

Genes annotated directly (1):
- Prrx1 (paired related homeobox 1): acts upstream of or within, ISO

Further genes annotated to more specific terms (48):
- Fkbp1b (FKBP prolyl isomerase 1B)
- Scarf1 (scavenger receptor class F, member 1)
- Rgma (repulsive guidance molecule BMP co-receptor a)
- Nrg1 (neuregulin 1)
- Xylt1 (xylosyltransferase 1)
- Neo1 (neogenin 1)
- Cntf (ciliary neurotrophic factor)
- Inpp5f (inositol polyphosphate-5-phosphatase F)
- Diaph1 (diaphanous-related formin 1)
- Flna (filamin A)
- Mir221 (microRNA 221)
- Map2k2 (mitogen activated protein kinase kinase 2)
- Rtn4rl1 (reticulon 4 receptor-like 1)
- Ptprs (protein tyrosine phosphatase, receptor type, S)
- Kiaa0319 (KIAA0319 homolog)
- Ntrk3 (neurotrophic receptor tyrosine kinase 3)
- Tnr (tenascin R)
- Pum2 (pumilio RNA-binding family member 2)
- Braf (B-Raf proto-oncogene, serine/threonine kinase)
- Map4k4 (mitogen-activated protein kinase kinase kinase kinase 4)
- Bdnf (brain-derived neurotrophic factor)
- Fignl2 (fidgetin-like 2)
- Rtn4 (reticulon 4)
- Ptn (pleiotrophin)
- Diaph2 (diaphanous-related formin 2)
- Ndel1 (nudE neurodevelopment protein 1-like 1)
- Rtn4r (reticulon 4 receptor)
- Pten (phosphatase and tensin homolog)
- Thy1 (Thy-1 cell surface antigen)
- Klf4 (KLF transcription factor 4)
- Mif (macrophage migration inhibitory factor)
- Omg (oligodendrocyte-myelin glycoprotein)
- Stk24 (serine/threonine kinase 24)
- Mir222 (microRNA 222)
- LOC134486345 (serine/threonine-protein kinase 24-like)
- Adam17 (ADAM metallopeptidase domain 17)
- Trpv1 (transient receptor potential cation channel, subfamily V, member 1)
- Ptprf (protein tyrosine phosphatase, receptor type, F)
- Spp1 (secreted phosphoprotein 1)
- Epha4 (Eph receptor A4)
- Igf1r (insulin-like growth factor 1 receptor)
- Lrig2 (leucine-rich repeats and immunoglobulin-like domains 2)
- Map2k1 (mitogen activated protein kinase kinase 1)
- Grn (granulin precursor)
- Hgf (hepatocyte growth factor)
- Rtca (RNA 3'-terminal phosphate cyclase)
- Lrp1 (LDL receptor related protein 1)
- Kremen1 (kringle containing transmembrane protein 1)

Identifier: GO:0070570
Parent terms: is a regulation of neuron projection development; is a regulation of developmental process; is a regulation of cellular response to stress
Regulates: regulates neuron projection regeneration
Child terms with annotated genes: regulation of axon regeneration (43); negative regulation of neuron projection regeneration (22); positive regulation of neuron projection regeneration (20)
